Facial hirsutism
Homo sapiens, Human Phenotype Ontology gene annotations

Excess facial hair.

Identifier: HP:0009937
Parent terms: is a Localized hirsutism
Child terms with annotated genes: Frontal hirsutism (12)

Genes with this phenotype in their diseases (8):
- WNT4 (Wnt family member 4): Müllerian aplasia and hyperandrogenism (ORPHA:247768, very frequent)
- GNS (glucosamine (N-acetyl)-6-sulfatase): mucopolysaccharidosis type 3D (OMIM:252940, 1/1)
- PPP1R21 (protein phosphatase 1 regulatory subunit 21): neurodevelopmental disorder with hypotonia, facial dysmorphism, and brain abnormalities (OMIM:619383, 3/9)
- PEPD (peptidase D): prolidase deficiency (OMIM:170100)
- TP63 (tumor protein p63): ectrodactyly, ectodermal dysplasia, and cleft lip-palate syndrome 3 (OMIM:604292, 2/5)
- AFF4 (ALF transcription elongation factor 4): Cognitive impairment-coarse facies-heart defects-obesity-pulmonary involvement-short stature-skeletal dysplasia syndrome (ORPHA:444077, occasional)
- CPOX (coproporphyrinogen oxidase): Hereditary coproporphyria (ORPHA:79273, occasional)
- TBX15 (T-box transcription factor 15): pelviscapular dysplasia (OMIM:260660)

Further genes annotated to more specific terms (12):
TASP1, CKAP2L, EP300, MAU2, SLC25A12, IARS2, CREBBP, MEG3, RTL1, PRMT7, FLNA, DLK1
